TWNK (Homo sapiens): relations recorded in MSigDB transcription factor motif sets

TWNK has its expression controlled by ELK1; HNF1A; SP1.